GOBP_TRNA_3_TERMINAL_CCA_ADDITION
Mus musculus, MSigDB 2026.2.Mm, GO biological process

tRNA 3'-terminal CCA addition

Exact source: GO:0001680

Members (6):
- Ankzf1 (ankyrin repeat and zinc finger domain containing 1)
- Elac1 (elaC ribonuclease Z 1)
- Hsd17b10 (hydroxysteroid (17-beta) dehydrogenase 10)
- Nemf (nuclear export mediator factor)
- Trmt10c (tRNA methyltransferase 10C, mitochondrial RNase P subunit)
- Trnt1 (tRNA nucleotidyl transferase, CCA-adding, 1)
